microRNA set: GO0016702 oxidoreductase activity acting on single donors with incorporation of molecular oxygen incorporation of two atoms of oxygen
Species: Mus musculus
Database: miEAA, miRWalk GO mature

microRNAs (30):
mmu-miR-17-5p, mmu-miR-15a-5p, mmu-miR-541-5p, mmu-miR-324-3p, mmu-miR-148a-3p, mmu-let-7b-5p, mmu-miR-340-5p, mmu-miR-9-5p, mmu-miR-101a-3p, mmu-miR-758-3p, mmu-miR-301b-3p, mmu-miR-132-3p, mmu-miR-181a-5p, mmu-miR-124-3p, mmu-miR-425-5p, mmu-miR-199a-3p, mmu-miR-34b-5p, mmu-miR-185-5p, mmu-miR-30e-5p, mmu-mir-137, mmu-miR-19b-3p, mmu-mir-132, mmu-miR-26a-5p, mmu-miR-339-5p, mmu-miR-136-5p,
mmu-miR-223-3p, mmu-miR-7b-5p, mmu-miR-24-3p, mmu-miR-138-5p, mmu-miR-122-5p
